Organism: Mus musculus
Source: miEAA, miRWalk GO mature

microRNAs (1):
- mmu-miR-340-5p

microRNA set: GO0004622 lysophospholipase activity
